Factor: ZSCAN16 (zinc finger and SCAN domain containing 16)
Species: Homo sapiens
Database: GTRD 20.06
Method: at least one ChIP-seq meta-cluster of the factor in the promoter, -1000 to +100 bp from the transcription start site

Bound genes (2801):
HS3ST3B1, HERPUD1, JAM3, REPS1, ENSG00000282943, BRI3BP, SORBS2, STAT3, KLB, ENSG00000280320, ARPP19, MECOM, ZFYVE21, LINC02614, THAP3, DRG2, AC090971.5, ZNF233, EXOC4, NDUFV3, MYCBPAP, RPL17P26, SLC7A6, RN7SL488P, BCL10,
ZNF536, PARP11, MC1R, ENSG00000223503, HTR3A, GTF2IRD1P1, CSGALNACT1, MANSC4, SIRAL2, C1D, LINC02371, CNRIP1, PCSK1, ZSCAN2, DOK1, ARHGEF26, ESRP1, ENSG00000255790, NR2F1, FGF5, RNF44, ENSG00000214900, UBE2M, VPS13C, CCDC80,
AC078909.1, RGS2, GNPTAB, ZCCHC8, CCDC159, RSRC1, AC005523.1, HOXB-AS3, NSUN5, PGAP1, NDUFA12, AC008738.3, MIR4282, PSMD2, MAP2K5, ZNF420, ZBED8L, EOLA1, IFTAP, AC243654.3, MRPS12, ENSG00000251526, PCBD2, ZFP36L2, NUTM2B-AS1,
SLC38A2-AS1, ENSG00000186301, EPCIP-AS1, ENSG00000259316, SOD2, SS18, ENSG00000258816, C22orf31, PEX39, VIM, TOMM40L, RAPGEF4, PKIB, NFYC, LINC00908, AC010327.5, GTF2H4, DPF2, SF3B6, POU6F1, CAMTA1, PHACTR3, CFAP298, ARF6, GADD45A,
RASA4, CDIPTOSP, RN7SL745P, KLHL13, PP2D1, UGT8, ACSL3, ENSG00000280194, PEX6, ENSG00000279434, PROX1-AS1, CBR3, RNU6-808P, MIR765, ENSG00000261332, MT-TP, MAFB, SIK2, DYRK4, ZNF675, STMN3, ERP44, ENSG00000227008, CTXND1, PPP1R7,
LOC124900537, ENSG00000230551, F8, STUM, ENSG00000171570, PRAF2, LDAF1, VILL, AC243960.1, COA6, SLC39A3, EFNA1, AC023421.1, CELF1, ENSG00000206828, ENSG00000240131, SENP8, VWA8-AS1, RNU2-68P, SLC35E3, ENSG00000223589, UACA, TRIB1, IAH1, MED13,
RNU6-988P, TOP3B, RPL26P20, ARPC5, TTC17, ENSG00000221857, WDR4, TXNDC15, ANXA11, PTHLH, EEF2, ENSG00000237298, RASA4B, AC010319.3, VARS2, LINC01844, IGLV1-47, ZNF213, DHX30, PDE4D, LOC101927259, ADAM10, ITGA10, MRPL54, ENSG00000255725,
ATP8B4, CFAP52, KIF9, USP47, GPA33, AL137798.1, NOTCH4, NANOS3, PIM1, AC025871.2, EFCAB10-AS1, PITX1-AS1, THEM4, HNRNPH3, LINC02236, DYRK3-AS1, CLEC4G, S100P, TMEM50A, ENSG00000236190, MPC2, USP15, LINC02168, FGR, NEDD4,
LRRC8D, HS2ST1, PARK7, UTP25, ENSG00000249069, MIA3, CCDC177, ENSG00000249623, IMPA2, RNF220, CATSPERG, CALCOCO2, AC010632.1, MAFK, SEC14L1, RBMS2, COQ3, MTR, DEPP1, CLIP1, AC026471.1, RUBCNL, HIF1AN, CEP250, AL162258.2,
ENSG00000260103, GCNT2, ENSG00000271040, HLA-K, CIMIP5, AC005332.5, ENSG00000270706, ENSG00000182625, ENSG00000245552, SF3A3, FLJ33534, AL603910.1, GFM1, SLC27A4, SACM1L, NCAM1, CLIC2, GPR156, ZNF234, ETV2, MIR4633, SBK1, FZD4-DT, ENSG00000267191, MRPL3,
AL138733.2, AC090206.1, WNT2B, ENSG00000224063, FASTKD5, HOMER1, DYNLT4, NXN, TMEM218, MIR4799, MAPK7, EBLN3P, AC007495.1, RPL27, FATE1, AL512791.1, C1orf174, IL6ST, MAF, RAB10, EME1, GZMOP, ENSG00000269038, BSPRY, MIR4676,
IARS2, ENSG00000226968, BTBD19, TFIP11, ZNF268, GRIA2, MED23, CEBPB-AS1, RNU6-1069P, NFKB1, AL078587.1, DEGS1, PRKCQ-AS1, PPM1N, ADCY7, WDR26, GFRA3, CSRNP3, SLC30A10, PHACTR2, ZNF790, TIMM44, LGR6, AL353743.2, DISC1,
TBC1D31, WDR62, PURB, MIR1273C, ENSG00000249650, PCNX1, ENSG00000244265, DAB2, AQP7, CCDC88C, CCDC60, NRF1, USP54, HSPB6, KCTD20, ENSG00000278905, SIRT2, RNGTTP1, HAGH, C21orf58, ENSG00000271137, MRPS7, PRUNE2, AL513314.1, HEATR1,
UBALD2, RBM28, DCTPP1, B9D1, AC008738.1, KAT6B, TLN2, PIAS1, RNA5SP481, ZNF165, ENSG00000229036, ENSG00000249019, AC011352.1, MRPL30, DDX27, ENSG00000276490, PBX1, AGAP11, H2BC26, B4GAT1, PRKD3, SUPT20H, SUB1, STAG3L3, ANAPC16,
PTPN12, MTERF4, SH3GL1P1, BMS1, INSIG2, RGS22, AC040904.1, PSEN2, EPM2AIP1, CCL3, ENSG00000258446, RN7SL334P, MRPL34, PLCXD2, ENSG00000279581, LIFR, LINC02223, CELF6, TATDN3, NBPF1, CCPG1, ZNF391, BRINP2, ZNF814, AL117379.1,
AGR2, EIPR1, SLC30A9, NUTM2A-AS1, ACBD7, ENSG00000273154, RNU6-928P, DLX6, AAR2, RUFY3, MAP4K1, ANO8, ENSG00000226952, ARIH1, INTS7, ASB4, LINC02172, ERAP2, PSMD3, ENSG00000223635, CACHD1, UMPS, AIFM1, CREBL2, AUNIP,
LRRC52-AS1, EML2, PTPRK, ENSG00000277967, PTK2, RAF1, ENSG00000259637, TP53RK, SELENBP1, ATP6V1G2, ADARB1, ENSG00000226059, LSM4, CDC20, TTC21B, PCBP2, SNX8, TMBIM4, ENSG00000278039, TIAL1, FAM131C, GLI3, AC016751.2, ATP8B1, THAP1,
DDX21, NFIX, WEE2-AS1, MOSPD2, AL049648.1, TRIO, RNVU1-14, CDC37L1-DT, RALGAPA1, GLRX3, BCDIN3D-AS1, MSH5, ENSG00000251485, KSR1, RNU6-830P, TFPT, SETDB2, SNRPB, UBE2D4, CDC16, XPO1, LOC105375992, KIAA1755, ABHD12, GALNT9,
ZNF461, CIBAR1, COPS8, TDRKH, PLAAT3, ENSG00000257221, ENSG00000269014, TLK2, RABL6, UBAC2, RBM26, HDAC5, CCDC97, ST8SIA4, GNB5, PSMD8, ENSG00000270316, XRCC3, LRRC37A5P, PPP1R42, ENSG00000232027, EPHA7, CDK4, SPR, LOC101927018,
ENSG00000176043, RFX2, FGD2, SCAF11, MIR4475, UBN1, MIR4797, CDC20P1, UBP1, ZNF408, ENSG00000253552, GTPBP3, FXYD6-AS1, MDGA1, CDKN1B, GAS7, LOC124902534, ENSG00000255883, ARHGAP8, SNORD63, AC012150.2, TSPAN33, TJP3, VPS26A, AC245014.3,
TTBK1, CNPY4, SESN3, MT-TR, AGAP1, ARVCF, RPLP1, RPS27A, CDO1, ENSG00000176124, BLMH, DNAJB4, WFDC21P, UBE2E1, AC004908.1, OVGP1, KCNMB1, ZKSCAN3, ZC3H15, HMGCL, ZBTB45, SSR4P1, C17orf75, AC037487.2, STK38L,
ENSG00000260104, CHEK1, RNU6-563P, RAD21, SLC9A1, ANK1, PCYOX1L, SRSF10, KDM1A, CHD1, CCAR1, SURF6, FEM1B, ENSG00000249515, NFKBIL1, SNHG20, TP53I13, COA1, SDHAF3, KDM5A, NR1H2, ENSG00000178636, ALDH1A2, ENSG00000227515, ENSG00000238038,
ENSG00000259280, PYROXD1, SATB2, PNKD, ENSG00000267165, ABCA10, FAT3, PACS1, MIR1277, MCRS1, AC018690.1, ENSG00000234193, BMS1P3, ST13, ENSG00000233891, MTOR, PLCXD1, CDK17, AC025287.2, AC009403.2, VOPP1, ANKRD34A, AC008073.1, PIK3R1, ENSG00000223815,
ENSG00000231909, REV1, RBM42, AP000254.2, RNU5A-8P, MYO1D, ACTMAP, FADD, ERCC6, ENSG00000232185, SLC13A4, ZNF580, SLC22A23, CCDC88A, TTK, AMN1, LINC00845, CAMLG, COQ8B, AMOT, EYA1, RPS6KB1, DNAJC14, MEF2C, SCARNA14,
COL13A1, PIP4P1, MT-TG, PANK1, ESD, CCL27, RIPK1, AL732292.2, RNF150, LRRC52, TVP23B, PDCD10, ENSG00000267315, ABRACL, SREBF1, ENSG00000248925, NEK3, PLEKHG2, ENSG00000221184, ENSG00000279454, KNTC1, FAM114A2, SLC25A35, ENSG00000235819, SYMPK,
AL359711.2, HDAC3, MYD88, AC008764.2, ZNF516, COPS5, SRRM1, OGT, CPE, ENSG00000182109, HOXA-AS3, PWWP3A, CNIH3, MRPL15, PDP2, ENSG00000251079, AC131235.3, ULK4, ENSG00000273269, AL138995.1, HIVEP3, UMAD1, ENSG00000245694, AP000350.5, PNPLA6,
MIA2, EPAS1, DSTYK, FEM1A, TSN, PPHLN1, DRC8, FOXG1, ENSG00000276784, TMED7-TICAM2, MEF2C-AS2, KIF18B, AC109454.2, DCP1A, ARB2A, CEP89, AC009803.2, DMAC2L, ZNF793, H2AC6, RN7SKP199, KDM8, ALPL, GJA9, NARS1,
PALS1, KRT18P13, AL365295.1, XXYLT1, VDAC2, PAWR, NADK2, ENSG00000223653, ENSG00000103832, ENSG00000232725, EGFR-AS1, CBX6, OBSL1, SCAND3, ENSG00000280050, CSDE1, CACNA1A, NPEPPS, RNU7-22P, LOC124904778, ESYT2, LUC7L3, IL20, ENSG00000277859, H3C4,
SGK3, PXDC1, KLHL20, HNF4A-AS1, LINC02546, ATP5MG, COA6-AS1, EMC6, AIG1, TMEM161B-DT, PIAS4, AC009276.1, ENSG00000266707, CBX5, AHCYL2, LINC02722, SEMA4B, DCLK2, PARP6, LOC124901405, LOC124900316, STUB1, ZEB2, POLR3E, SAMD13,
ST6GALNAC3, NFIB, BCAR3, C2CD3, AC016831.1, LYST, PDLIM3, SGSM3, USO1, DUSP10, MAML3, SNHG5, N4BP2L2, TDRD9, MT-ND4, SH3PXD2A, HNRNPF, PHKB, PCDH9-AS2, AC068675.1, TNRC6A, ENSG00000262953, PPP1R12A, RNU6-947P, AGFG2,
ENSG00000250942, ENSG00000196295, YWHAEP7, SUFU, AC015802.4, ENSG00000250910, PASK, MAMDC2-AS1, EIF2AK3, HEXB, GORASP2, ENSG00000262316, ANAPC7, SESN1, ATP13A3, MAPDA, EPB41L2, LINC-PINT, NECAP2, DNAJC25-GNG10, RNU6-375P, MALAT1, GCDH, ESM1, CTSD,
ULBP1, AL358393.1, RPL17P41, CFAP20DC-AS1, RTRAF, GRM7-AS2, KLF5, PIK3C3, SKAP1, AC135279.4, RPL5P23, MRTFA, BIRC6, SNRPA, RNF212B, ENSG00000227482, DNAJA4, MIR3688-1, BOLA1, DYNC1LI2, ENSG00000226580, AC093424.1, TLE2, AF129408.1, CCNF,
CSNK1G3, DNAJC9-AS1, PRPF40B, ARHGEF2, SPAG1, PTGR3, ENSG00000250629, ENSG00000281192, LAMB1, C9, HCG11, ENSG00000244371, SETD5, ENSG00000255200, GPRC5C, ZNF250, TMEM242, JPX, NHLRC3, SLC24A1, TRIM2, ENSG00000237945, ENSG00000236603, THOC7, BRD3,
COG6, MYO1H, ENSG00000231878, LINC00690, RNU6-319P, AC012615.5, CALD1, TTC19, SCN9A, CPED1, CYP4X1, MRPS31P5, TMEM222, ENSG00000225080, BCAP29, GAPVD1, RFFL, CBY1, CD2BP2, RPS6KA1, G3BP2, AC022778.1, COPS4, KLRC2, RFTN1,
PRPSAP1, RPL19, ENSG00000233840, FAM222B, HECTD1, SOBP, MIR4804, KLHDC1, AC121761.2, EFCAB7, ENSG00000267751, CSTPP1, NICN1, ENSG00000272389, RN7SL394P, LURAP1, EMC9, RPL21P106, ENSG00000232734, CPSF2, KLHL2, NEDD4L, ENSG00000235354, AL160408.2, VEZT,
VDAC3, SUN1, AL021026.1, PIN1-DT, ENSG00000250309, NEO1, YARS1, ENSG00000230021, ARID4A, CALM2, ENSG00000230530, SGK1, LINC01392, ADAM23, C14orf93, AL161668.1, LINC02210-CRHR1, VKORC1, SEPTIN11, TMEM109, PPP1R11, EXD3, MRPL44, AC008080.2, HERC4,
CLUL1, ERCC5, ELP5, METTL2B, PRDM15, GEMIN2, AC008840.1, TERF2, COQ10A, RFPL3S, ENSG00000274430, MRPS18C, RNA5SP146, AL357033.3, NUDT19, CAMKK1, ZNF561, ARHGAP1, SMARCD2, FAABTP, MIR4715, STRN3, RPS23P9, MOV10L1, HSPH1,
TSEN15, ENSG00000231625, SSBP1, DDX47, LOC124900211, MIR620, WASHC4, TSPAN5, ENSG00000215467, PRPF31, TACO1, ENSG00000240535, ST6GAL1, HMGCR, EOLA1-DT, RNU6-796P, HMBOX1, LINC00466, ARID1A, MTX2, ENSG00000254328, DLGAP1-AS6, ADRA1A, TEN1, KRT7-AS,
EGLN2, SETD4, SEC13, ZNF573, DNAH2, TLCD1, ENSG00000205622, PLCH2, DAP3, ENSG00000235316, REP15, HECTD4, RBMS1, RPL36A, AC246785.3, DDX56, PSG8-AS1, ANKRD40, CCDC77, AC093388.1, RAPGEFL1, BTBD8, CDK5RAP1, AC079584.2, PATJ,
MCTP1, DYRK1A, MTCO2P5, SLC71A1, ANKLE2, ZW10, PLCE1, RMI2, RNF7, MRPS15, ZNF839, ENSG00000004866, TMEM259, RN7SL283P, DGKA, AL353622.2, CDC5L, VTRNA1-2, ENSG00000267471, VPS8, PPP1R12B, MVB12A, ZNF570, ITSN1, AL161638.2,
DNAJC9, AMOTL1, MYEF2, METTL2A, AC006026.3, ENSG00000267463, INO80B, PSMD9, SLC2A11, IL22, DDX41, TIMM50, PLEKHM3, NTN4, LINC03078, CDKAL1, AC004817.3, RBL1, MRPS14, ITGA4, RNU4-1, MN1, SAP30, MTND4LP25, BHLHE40-AS1,
CYB5R3, ENSG00000269153, SLC20A1, NEXN-AS1, FBXO46, PAFAH2, AC007922.2, ENSG00000277108, FER1L4, RP9, MIR615, RPL7P30, ENSG00000253102, HOXC-AS1, AC023034.2, AL356055.1, ENSG00000243453, ENSG00000180189, AC068418.1, MBTPS2, NPR1, MPHOSPH9, ENSG00000279244, ZNF385C, DNAH11,
NKAPP1, MIR6508, RCAN2, PCSK6, ETS1-AS1, UBE3C, ATP5MC2, EPC1, IKZF2, ENSG00000228065, AC024075.2, ENSG00000279862, AC106052.1, MAGEA11, ALG10B, LRP3, STAT6, RPL37, ARMCX6, AC005972.1, LINC01091, CACNG8, SLC39A8, BPNT2, HIGD2B,
COMMD8, LOC124905716, TCEAL1, ENSG00000215464, H4C1, TIMM21, PCGF3-AS1, MIR7160, SYS1, LOC124904441, SMIM47, SKOR1, CPB2-AS1, HOXC5, ATL2, RBM24, ZFYVE9, MRPL36, ENSG00000225165, TPBG, STRIP1, LINC00620, DYNC1I2, MRM2, BAZ2B,
WAPL, FSTL4, STK35, FCRLA, GCAT, C11orf91, RPS19, ENSG00000271002, DHX38, CEMIP2, LONRF1, TOR1AIP1, AC068790.5, YWHAH-AS1, APELA, SLC16A6, PDE7B-AS1, CSPP1, TMEM69, SAP30-DT, ZBTB35, ATG2B, VSX1, DPY19L2P1, DLL3,
WDFY3, SNAP25, EFCAB14, NDUFB9, PFAS, MSANTD3, SLC22A5, ENSG00000224121, BCL2, ENAH, ENSG00000272250, PBX1-AS1, GTF2B, HYAL1, ATOSA, AHSA1, ZNF687, CDH10, CEP57L1, ENSG00000223473, AURKAIP1, ADA2, SLC14A1, RANGAP1, TMEM87A,
RPS3AP7, ENSG00000236056, RNU6-587P, GDE1, B3GALNT2, SARS2, TXNDC11, GMNN, MTND5P11, GLUD1P3, CLPX, ENSG00000267396, ENSG00000217824, MICOS10, AC051619.8, VPS26BP1, SAMD4B, AC009509.2, EIF3F, RPL31P62, HK1, THAP10, EIF4G3, FA2H, HNRNPA3,
ENSG00000250644, NRDC, PRRT4, OTOA, CLASP1, PRKG1-AS1, TTLL7, VTA1, ARHGAP4, ACADVL, SUGT1P3, DNAJC6, CD164, MORF4L2, RTN2, ATP2C1, CALCR, TSHZ1, WSB2, SRSF11, LINC02506, AOX1, TMEM177, CSE1L, ENSG00000267001,
ERBB2, ST7-AS1, RAB11AP2, SUGT1, ANKRD11, PPBP, SERINC3, FZD4, AC005972.3, ENOSF1, LOC124900430, PHIP, CLASP2, ENSG00000263963, SORT1, PCBP4, ZNF689, ZC3H7A, STRA6, AL513327.1, RSPO2, RNU6-430P, MFSD6, ENSG00000233885, MTF2,
KIAA0825, PHF7, SIDT1, TOM1L2, ZNF609, RNY4P25, SYNM, VSNL1, LOC124906343, PAPOLG, RPL34P7, PKN1, HMGCS1, ZNF468, NRBP1, GPANK1, CAPS2, AC022509.3, MARCHF10, ENSG00000259287, DMAP1, POGLUT3, LINC00687, AL033384.2, ENSG00000264488,
DHFR, AP000769.2, ARHGAP24, POPDC1-AS1, ENSG00000236018, DENND5B, LYRM7, ULK2, MIDN, ZNF383, SNRPE, TEN1-CDK3, AC005828.4, AC104984.5, PA2G4, KCNJ12, EIF2S3, MTRFR, RNU6-821P, PMS2P4, RNA5SP450, SPRED3, CCNI, ENSG00000168852, BMS1P4,
INPP5K, TMEM79, SIAH2, ENSG00000245322, JPH1, ELK3, SNCAIP-AS3, AC068672.3, ANKRD13C, TMCO4, MAPK3, ENSG00000267441, LTV1, ENSG00000176222, LCA5L, ENSG00000257323, CHCT1, MRPL27, INTS12, ZNF793-AS1, SRSF2, AC009336.1, AC007375.3, TM7SF3, CD55,
AL022724.2, KIAA0586, AC005180.2, UBOX5, LUC7L2, SYT3, RHOT1, TUBB8P8, TCF7L2, NME7, FANCE, RMDN3, HOXA13, ATP6V1G2-DDX39B, INTS5, ACBD4, RPS13P2, GSAP, RPL10P15, ENSG00000267359, RNVU1-4, ESYT1, RNU6-189P, CFAP298-TCP10L, ENSG00000283511,
KCNB1, PCDHA10, AC011498.1, COL19A1, RPL32P1, GZMK, ZNF829, PPP4R4, ENSG00000267475, MT-ND4L, MLEC, RN7SL444P, MIR3926-2, ENSG00000262879, COIL, ZNF554, FBXW7, SYNGAP1, AC138393.3, NDUFA2, ENSG00000279306, ADCY10, AL158151.4, ZNF230-DT, OPTN,
ZNF569, RGS5, INO80C, ENSG00000283518, DROSHA, EIF3K, LSMEM1, ENSG00000213122, FBXL12, FKBP7, AC008507.2, BACE2, PIK3CA, TOP3A, CDK12, PIGL, SMG7-AS1, ACTR1A, HEXIM1, ENSG00000206417, DHRS3, SPECC1L, CP, EMX2OS, ENSG00000254929,
SMAD3, ZNF84-DT, VAV3, GABPB2, MAPRE3, AL078581.3, PFDN1, ATP5PO, KCNK1, APLP2, LENG9, MEN1, ENSG00000228737, ENSG00000273046, CTDNEP1, MTUS1, AL049651.2, NOP16, NUFIP1, HAS2, CHTOP, IFT56, USP14, ENSG00000224760, PROSER3,
MLH1, GIT2, SNRPA1, FXYD1, ARL13B, AC022819.1, ARMH4, CITED2, ENSG00000250611, PSTK, TRA2A, ENSG00000235121, S100PBP, LOC107986277, ENSG00000277986, DIS3L, PARD3, CTNNA3, RCOR3, GCHFR, LINC00645, SLC6A12, ERCC4, LURAP1L-AS1, GLIPR1L1,
SLC61A1, XPO6, SEC61A2, EFCAB13, SFMBT1, IFNL2, CEP70, YBX3, MAN2A2, UBE3A, XPO5, RNU5F-8P, AC131971.1, FNDC3B, DNAJC10, MFF, RNU7-25P, IFNW1, Y_RNA, HDGFL2, PRKAG2, ZNF284, ENSG00000227371, RPAP3, LINC00682,
RBM39, FMC1-LUC7L2, RPUSD3, HYI-AS1, ENSG00000259522, RNVU1-6, CELF4, LY6K, CDC42SE1, ENSG00000283657, SLC8A2, MTMR6, INTS11, ZNF608, ENSG00000228532, GALNT3, GGNBP2, GALNT5, ADGRF5P1, MAST3, MX1, CDKL1, MIR297, SLC2A12, PPIAP58,
NFAT5, PPWD1, NUDT15, CADM1, AC243571.2, ABR, SEC23B, GLRX2, ENSG00000271611, ZBBX, KIF13A, ENSG00000257994, MGAT4A, BBS10, RNA5SP361, AC114956.1, RNA5SP456, BIRC5, TULP4, RPL12, RND3, SEPTIN1, RAB4B, CDC27, PHC2,
ZNF345, ADPGK, AGK-DT, KCTD1, RNF8, PLEKHA7, ENSG00000179362, PIK3CA-DT, ENSG00000283162, PHF12, AC137936.1, KPNA2, SFI1, ENSG00000279329, DCTN1, TOB2, ACAA1, FAM228B, MSH5-SAPCD1, NORAD, MYO9A, KCTD5, GRM3, ENSG00000176933, HNRNPA1P19,
CANT1, TSFM, NEU1, RAB5B, ABI3BP, CCT7, AMPD1, ENSG00000203804, MAP3K9, PBLD, ENSG00000188280, NAALADL2, LCORL, ISOC2, LOC124900495, AKT2, R3HDM2, CCNL1, ENSG00000225808, GGN, NBEA, HAUS6, TCERG1, PSMA5, RAB35,
MITD1, GRIN1, ENSG00000224159, MFSD11, ENSG00000279118, MRPS33, ENSG00000260657, IMPACT, ITGA9, PDCD6, MIR760, SH3RF2, ZWILCH, CPEB4, CLINT1, RNU2-17P, ENSG00000282034, PPARGC1B, CRLS1, SLC25A12, DDAH2, ECI2, AL354892.3, NDUFAF2, IGFL4,
NT5C3A, SLC28A2-AS1, MIR3171, TCF3, PLS3, ENSG00000249085, SNHG29, ZFHX3, AL391095.1, RNU2-19P, IDI1, NR2F2-AS1, NFIA-AS1, CDKL5, VPS4B, SPINT2, C11orf96, RN7SL279P, RNU6-502P, ENSG00000279130, PRKG1, DNAJC25, PISD, ENSG00000223745, ENSG00000280426,
TOX2, DAZAP1, SAR1B, TXNL1, YBX1, RN7SL832P, AC113398.2, ZC3HC1, DCPS, AC104785.1, DAB1, OCEL1, ZBTB44-DT, AARS2, H1-2, ENSG00000224936, MFHAS1, LIX1, MIR933, SIM2, CCAR2, DLST, PSMB6, H2BC15, DST,
AC005736.2, UBAP1L, ZNF221, ENSG00000271443, TC2N, ENSG00000231793, ENSG00000248161, TAF9, CES3, NCAM1-AS2, AC002558.3, LINC00589, PKM, PTPRO, DNAJB12, MEOX1, MTCO3P12, ENSG00000258465, ENSG00000267140, PCDH9, ITPKC, TPTE2, FMC1, CLDN5, GLG1,
SERTAD4, EMX2, TMEM260, CAPZA2, MIR4794, OLMALINC, MIR217, RAVER1, CLDND1, CCDC3, SLX9, MNAT1, TMED5, ENSG00000271853, LRRTM3, INHA, AC008743.1, CRIPTO, LINC01890, RPLP0P2, RPA1, BAHCC1, RBM5, EWSAT1, LINC00853,
TWF1, SCN8A, ZNF718, CCNL2, AL162385.2, RHOBTB3, CSNK1E, TMEM209, KIZ, DDX18, AKT3, SLC35B1, DNAJC2, ANKRD11-DT, AL121759.2, ENSG00000215156, ENSG00000235088, ENSG00000238045, LINC02210, NFATC4, LRRC17, NDUFV2, FAM13A, IPO7, SKIDA1,
RPL29, ENSG00000231345, AC064802.1, NCOR2, OS9, SEMA3A, ANXA1, AC106864.1, EMSY, BCAS3, SF1, FBXO9, ENSG00000242634, ENSG00000267046, TMEM132B, AL355297.3, HOXB3, ADPGK-AS1, ENSG00000239659, ORAI1, TMEM117, NPM3, CALHM5, GTF2I, GSC,
AC008572.1, HAPLN2, LNPEP, ENC1, ENSG00000261348, VPS25, WWTR1, SEC22B, RNU6-180P, ADAMTS17, ATP5F1A, KLHL3, ANKRD62P1, LINC00240, HEATR6, AL139412.1, COL6A4P1, FMO4, NKTR, RPS20P28, TRIM38, PALLD, CSRP2, CHFR, SLC27A2,
AL512604.3, ST7-OT4, KCTD10, C18orf54, TMEM231, ATG5, TEPSIN, SOX12, SBF1P2, GADD45B, BORCS7, HHIPL2, FBXL2, AC021242.3, WDR83, ENSG00000258325, SMC4, NR0B2, TDP2, OXCT1, MORC4, TNRC6B, CFAP161, DUSP6, TARS1,
BPNT1, ANKRD36B, KCTD14, LOC645967, RUSF1-DT, HEXD, MOSPD3, RNVU1-3, TPP2, ANP32E, TRPC2, SMG5, MANCR, RPA3, XPR1, TRIR, CEP95, B4GAT1-DT, ENPP3, GPBP1L1, ACVR2B-AS1, EPS8, CKAP5, LRBA, BRF2,
DCPH1, NRG4, LATS1, HYI, GLE1, SORBS3, METTL25B, LOC124906143, ATP5PF, ANAPC5, ENSG00000264589, EXO1, KIF1B, ENSG00000264538, PAPOLA, LINC01547, RELCH, ENSG00000233396, TSPO, VPS18, KRT7, AL078645.1, DKC1, HTATSF1, AC006213.2,
LINC02410, ENSG00000250933, USP7, BLTP1, RPS19BP1, NEIL1, MIR2113HG, NOB1, AL590867.1, AC099811.4, ACOX1, HMGA1, MCCC2, MIR7849, SIX1, MITF, FUBP3, AIPL1, CLK2, LRRFIP2, GPC2, UBE2Q1, IFNL3, ENSG00000215440, NCKAP5L,
BCL9, ADAP2, TMT1B, RNVU1-2A, ENSG00000279315, FRMD6, HELZ, ANKRD13A, GSK3A, NDUFA5, ZBTB10, AL354861.3, JMJD1C, DIPK1B, PPIP5K2, BAP1, DLG3, ATF2, PLCD4, CLIC4, LOC124901409, ENSG00000145391, DAPP1, TTI2, TTLL3,
LACTB2, PLA2G4C, WRAP53, ENSG00000226543, RNF145, CCNI2, RPS7, KBTBD4, PITX1, MYO10, MAP1A, ARID5B, ENSG00000228485, WDR91, WNT5B, DENND5A, ENSG00000264772, GAS1, ENSG00000270189, TARS2, AC005597.1, ABLIM1, RNF187, DHPS, ZNF283,
MIR3685, DZIP1, NT5E, PPP6R1, RNU6-2, AC006483.2, CEP76, GK, ZNF527, PLPP3, MOV10, P2RX4, AC113192.3, COPS7B, ITPRIP, MYOM2, ZNF213-AS1, ENSG00000201882, RERE, C1QBP, CHD9, SNTB2, EIF4A1, YKT6, COG7,
TMCC2, MAP3K4-AS1, KIAA0232, SULT2B1, TMEM9, RNU5A-1, G2E3, FRA10AC1, USP43, VPS51, ENSG00000235647, BIVM, HS6ST1, LINC02040, COG1, NSL1, LPIN3, ENSG00000260430, ENSG00000270200, CCDC28A, CCNJL, EXOSC3, WAC, GBA1, TFPI2,
DZANK1, TFAP4, NUDCD3, PEX5L-AS2, ANKRD2, TIPARP, SLC30A5, PTPRM, ECPAS, ARID1B, IFT52, HOXD11, ENSG00000215905, IGFBP7, TCF12, NSUN6, ENSG00000270359, MIR3650, SMARCA2, MPHOSPH6, AARS1, KLKP1, TFGP1, KLHL15, HOXA3,
THAP2, UBE2I, SMG7, SCN2A, AP000944.1, ENSG00000063587, RIGI, EPS15-AS1, NINJ2-AS1, P3H2, TMBIM6, TCF4, CTNNBL1, LOC345471, FXR1, SLC11A2, TAF6, EPCAM, TPM4, ALG8, RPL6, OSBPL7, ENSG00000255672, CLSPN, KATNA1,
ZNF84, DLK2, PHYKPL, WDR59, PPP6R2, STRN4, ACTRT3, SH3GLB1, ENSG00000262141, CC2D1B, GPR85, IGF2BP1, Metazoa_SRP, MYO5BP2, RRN3P1, TMEM161B, ENSG00000156273, FUZ, ENSG00000230185, SMIM10, PHF11, AC015522.1, CPNE8, AC006435.1, MRPL35,
AL157944.1, PIAS2, BHLHE41, AC025442.1, APLP1, LIPI, LIMA1, AC025437.3, BBS4, AC067817.1, SASH1, ZC3H13, SLC33A1, JOSD1, CYTH1, DUSP11, GPATCH8, INO80B-WBP1, LINC02815, ZNF302, HNRNPL, MIR3713, B4GALT6, SNRK, AC079305.1,
ENSG00000279799, DLG1, LRRC1, DLX4, BAG6, ENTREP3, NUDT21, YARS2, ENSG00000255329, AP000688.3, AKAP2, FAM43A, CCDC30, PLA2G1B, PGAM1P5, GPR137, HCG27, FAM184A, ATP2B4, RMND5B, ENSG00000238189, DYNC1LI1, ENSG00000271215, RPTOR, ENSG00000264920,
TEFM, PROSER1, LOC127814295, BSG, RNA5SP244, AC063948.1, AL513477.2, NUF2, AC084757.2, INTS4, SDR39U1, AC022431.1, STEEP1, TMED7, NALCN, Vault, BX284668.6, AC048344.4, DENND1C, ZNF483, ASCC1, RPL28, WDR24, COPS3, MTMR4,
ENSG00000260156, PDIA3, KLHL41, FBXL3, C12orf76, ZXDB, STRADA, PELI2, PDE4B, ENSG00000254527, RTEL1, MEGF8, RIMKLB, CSNK2B, METTL27, NOL10, SNORD12, WDR36, ENSG00000229204, HBP1, PIERCE2, ITGB3BP, CNGB1, UNC5B-AS1, CIRBP,
NEK2-DT, ENSG00000275613, MIR4734, NSUN5P1, ZBTB38, PRKAA1, CNIH4, MED29, IMPDH1P10, DYNC1H1, PFDN4P1, TM2D2, URI1, TOMM40, OSBPL8, GAB1, ENSG00000276718, ATP5IF1, RNU7-43P, ELFN1-AS1, PSIP1, AGK, P4HA1, LINC01619, PXN,
ENSG00000279886, ENSG00000271272, AP2S1, ASIP, B4GALT4, SFSWAP, ADA, VWA8, IQUB, ALOX15, SLC48A1, ELAPOR2, ENSG00000259404, TGILR, RRM1, ENSG00000197099, BAIAP2, ENSG00000260565, CFLAR, SP2, ENSG00000248139, RNU1-19P, SIPA1L3, ENSG00000274605, RP1,
ENSG00000224566, RPL22L1, CMC2, U47924.2, EFHC1, PCBP1-AS1, ENSG00000275406, SGPP1, CLUH, ENSG00000283189, ANXA2, CEP55, WASHC3, ARHGAP33, DEFA9P, GLIS2, CASC18, ENSG00000267858, ZNF184, ARMC3, OCRL, DIO3OS, PCBP3, GIN1, KRT18P31,
LINC03235, HACL2, CDCA2, FRMD8, RPL32P7, SLC7A2, ENSG00000223458, SLC7A5, PSAP, DOCK7, ENSG00000279863, FOXO1, ZMYM2, ENSG00000279901, SCAND3-AS1, FAM110A, ENPP7P9, RANBP3L, IFIT5, SPECC1L-ADORA2A, NPAS3, ELOA-AS1, INSYN2B, RN7SKP276, CEP120,
GATAD2B, DTNA, DCAF12, MLYCD, BMAL2, LINC00632, RAB3GAP1, ENSG00000213393, LMO1, TMEM238, NSUN5P2, CTNND1, ITPRID2, AC010761.6, AASS, FNIP2, SMG8, LOC101927143, PAXBP1, KIAA1217, PLCG1, KIAA1958, LINC02831, MDM2, RINT1,
GABARAPL1, SPEN, H2BC4, ZNF511, ZNF230, AKAP7, ENSG00000278863, MMP15, LOC100419960, ZNF593, ENSG00000236136, PPP1R21, MARCKS, NMNAT2, STX16-NPEPL1, ITPR3, HEY1, FBXL7, ENSG00000280852, BAIAP2-DT, AC106886.3, ACSL4, AKR7A2, EIF4G2, SLC1A3,
ZNF491, FBXL18, NIPAL4, ST7L, CBR3-AS1, GLIPR1, RN7SL353P, ENSG00000274944, ZNF664, GFM2, ENSG00000236790, UBE2N, AL049840.3, WDR7, DUSP14, ENSG00000270136, CENPH, ZNF543, KIDINS220, AP2B1, CTDSPL, SPECC1, CAND1, SNORA74A, NME2,
CH25H, UQCC6, ZNF638, AC080129.1, ENSG00000266575, SNAP47, EGFR, GADD45GIP1, DR1, ENSG00000240027, DAXX, GAS2L1, NDUFV2-AS1, CEBPG, GTF2F2, CELSR2, AC005393.1, ZNF669, PMVK, SVOP, ODF2L, KHNYN, PRRT2, NOXA1, MEIS2,
E2F7, TCP11L2, AL353708.3, IRAG1-AS1, KCNRG, ADAM22, CBLL1, AC022509.4, RNU4-66P, LIFR-AS1, WDR25, ENSG00000233639, TUBB, CEACAM16-AS1, SNORA37, MACF1, RNU6-1, AC010163.2, MAPK4, LOC101927040, RNA5SP116, HNRNPM, RPSAP65, RAP1B, TNKS,
PROX1, PCM1, PEX19, EPB41L3, NADK, IQSEC2, SNAPC5, IK, TYW3, RNU6-218P, ENSG00000255039, GPBP1, AC016831.5, ARHGEF12, LOC124905013, MIR4708, ENSG00000261423, UCKL1, ENSG00000249572, NAP1L4, ENSG00000283679, UQCRC2, ENSG00000258387, NME5, NAXE,
PPP2CB, EYA4, H4C4, DEFB126, MLLT3, SRGAP3-AS3, TCOF1, STARD3NL, THADA, TSG101, AC007513.1, MIR575, LOC124900217, ARHGAP21, MMS19, LYST-AS1, SH3GL3, RNA5SP36, C17orf58, ENSG00000218586, ZBTB9, TEAD1, ENSG00000225506, RTTN, KDSR,
XIST, ENSG00000266441, USP30, MRPL39, AL731577.2, CMTM7, RAB3GAP2, NUP188, KANSL1-AS1, GOLGA8A, FOXB1, ENSG00000232909, SMAD5, B4GALT3, AC001226.1, HSD17B4, LOC124906195, AC092944.1, NFE2L2, AC108097.1, DYRK2, ENSG00000258591, TRPV2, PPP2R2A, RPS6KA5,
ME1, COMMD10, RAI14, TMEM198B, ZNF585B, ENSG00000217897, CAPN2, SLAMF1, LARP7, AC096736.3, STK17B, ENSG00000281527, NSMF, MIR99AHG, AC009812.1, TNFSF9, ENSG00000226976, KCTD6, ENSG00000239238, AL391988.1, MT-ND3, FKBP8, CSMD3, FAM117A, AC084211.1,
TMEM161A, LTN1, NMB, ALOXE3, DPAGT1, ENSG00000227946, H2AC12, RPL21P91, ENSG00000230481, AL137784.2, IMP3, SUPT16H, TAF10, KAT7, XPOTP1, ITFG2-AS1, TIMM9, TIAM2, MIR181A2HG, SCN3A, CHMP1B, YLPM1, BMF, XPA, SPRED2,
FSIP1, PSMC2, MCEE, MAP2K4, SPICE1, ZNF226, BMS1P4-AGAP5, AC008443.4, MYOF, KDM2B, GABRB3, BTBD10, JRK, ANKRD17, VPS53, ENSG00000213209, CSTF2T, RNU1-6P, AC020765.2, KANSL2, ENSG00000225511, CEACAM21, ZBTB4, IGF2BP2, RALGAPB,
ENSG00000253047, ATP5MC3, H3C9P, IQGAP2, ENSG00000256667, KDM1B, IGSF10, OLFML3, TAX1BP1-AS1, LHFPL5, NDUFS6, ANKS1B, ENSG00000260289, ACTR3B, TLR3, CXCR4, LGALS3, LLPH, HOXB8, VTRNA1-3, SPOCD1, ENSG00000157306, RNU6-1038P, EIF3H, IPO4,
TACR2, ENSG00000159216, STX16, ENSG00000279256, SH3BGR, KLHL27, FABP1, TENT5A, NDUFS3, FZD3, ARL14EPL, CMTR2, SMAD3-AS1, NSA2, MIR3178, CORO2A, PPFIBP1, ENSG00000255471, FAM241B, NMRK1, ALAS1, ZNF579, ZNF581, ENSG00000233691, AC026688.2,
PCNX2, LAMA3, NKAP, JMY, DPP8, FAM13B, MAGEA8, AC010319.5, RAD23B, NR5A1, ERVK3-1, ACACB, VGLL4, PRSS23, HP1BP3, GPALPP1, ACTG1P15, ECH1, USP44, METTL15, ANAPC13, TMEM59, LAMA4, ANK3, ENSG00000267360,
PHC3, AC022007.1, AURKA, LINC01126, ENSG00000203761, ENSG00000233825, TUT1, FOXP1, CENPF, GSTCD, GTF3C5, RNF10, ENSG00000170919, PDGFC, LMBR1, ENSG00000271022, RMND1, ENSG00000255508, RGS9, MAN2C1, ETV1, ATE1, WBP11, AC073842.2, ENOX2,
LINC03046, SEMA5B, RBBP5, PCLAF, SPG21, UTP20, ZNF121, DUS1L, VIM-AS1, CCNDBP1, KIAA1328P1, PRKAA2, MYRFL, N4BP1, TBC1D19, ENSG00000227862, MYL12B, RPSAP24, FAAP24, PTPA, CACNA2D1, CTC1, PARP11-AS1, AL442067.2, HOXA9,
TRNAU1AP, POLR3A, ENSG00000262001, NRG2, ENSG00000267624, SPAG8, TRIM21, SOWAHA, DNAJB11, MFAP3, CROCCP2, EP400, FECH, ENSG00000215158, HIP1R, RPSAP45, CDIPT, MYOZ3, NKRF, NEK4, ZYG11A, SLC25A14, GORAB-AS1, PPEF1, ENSG00000263020,
WRAP73, APBA3, NDUFS5P1, GOLGA7, NUP133, CTPS1, WDR87, ZFP69, TLE4, ENSG00000258230, EXPH5, ZSWIM5, INTS14, AP3S2, SKIC3, ENSG00000273571, BBX, SDHC, INCENP, ETHE1, PPARA, DENND4C, MAGI2, AC015795.1, NOG,
SYT14, ENSG00000249262, ENSG00000279875, ENSG00000254887, CCS, MEIS3, NLGN1, LRRC49, DBI, SHF, NSUN4, ENSG00000262619, HOXC4, RYR2, ASF1B, TLL2, SLC49A4, PDZD2, STX8, AL162231.2, DLGAP3, IPO13, ZNF217, OR7D2, DDX46,
MSH3, ENSG00000283064, COMMD6, ZNF724, ENSG00000213204, REL-DT, ENSG00000232220, CBLN3, ANK2, ENSG00000234136, MACC1-AS1, ENSG00000260742, NUBP1, AL109954.2, MED25, ENSG00000272921, KANSL1, ENSG00000268884, RAPGEF6, MIR3688-2, HOXC9, LOC102724019, AC116609.2, ENSG00000265743, CREB1,
INPP4B, TBCCD1, MGRN1, TRAPPC2, STK40, RARS2, FBXO15, PDZRN3, MIEF2, CBX4, PDE7B, ACCS, RAB20, KIF24, LOC646012, ITGA8, DDX52, SLPI, PDXDC1, AC108704.1, AC087388.1, COX16, CCNB1IP1, SCYL2, MAP9,
RPL39, PLXDC1, SYNGR4, AC107081.2, ABCA7, CFAP119, SLC38A2, JMJD4, MED15, HES1, PMEL, PARP16, NDEL1, RNU6-989P, ACAT2, MCPH1, PAQR3, MCC, HSPBAP1, AJ239328.1, IFT38, STXBP5-AS1, ARMH3, UBTD1, MIR548AR,
AC044849.1, SEC14L5, GPRIN3, RPL7AP25, ENSG00000224689, WDR37, CCDC87, WDR83OS, LNX1, ENSG00000279422, JADE3, HSPB8, ATM, EIF2B3, LMNTD1, FRMD4B, ENSG00000237347, PSMG1, HDGFL3, TUBD1, GSPT1, TMEM41B, ENSG00000235159, PDE4DIP, NR3C1,
MMP24
